Organism: Drosophila melanogaster
Source: Gene Ontology annotations
Aspect: cellular component
Evidence codes: IEA electronic annotation

Genes annotated directly (1):
- beta-Spec: part of, IEA

GO term: spectrin
Membrane associated dimeric protein (240 and 220 kDa) of erythrocytes. Forms a complex with ankyrin, actin and probably other components of the membrane cytoskeleton, so that there is a mesh of proteins underlying the plasma membrane, potentially restricting the lateral mobility of integral proteins.
Identifier: GO:0008091
Parent terms: is a protein-containing complex; part of cortical actin cytoskeleton
